Phenotype: chemical compound accumulation: decreased (benzyl alcohol)
Species: Saccharomyces cerevisiae S288C
Database: Saccharomyces Genome Database phenotype annotations
Parent terms: is a chemical compound accumulation: decreased

Genes whose perturbation gives this phenotype (3):
- ADH1 (alcohol dehydrogenase ADH1): null, classical genetics PMID:31733223
- RPE1 (ribulose-phosphate 3-epimerase RPE1): null, classical genetics PMID:31733223
- ZWF1 (glucose-6-phosphate dehydrogenase): null, classical genetics PMID:31733223
